Organism: Homo sapiens
Source: Harmonizome dataset GO Biological Process Annotations 2015
Set type: biological process

Genes (26):
- CD59 (CD59 molecule (CD59 blood group))
- CFB (complement factor B)
- C4BPB (complement component 4 binding protein beta)
- C1QBP (complement C1q binding protein)
- C9 (complement C9)
- SUSD4 (sushi domain containing 4)
- CD46 (CD46 molecule)
- CFH (complement factor H)
- C7 (complement C7)
- CFP (complement factor properdin)
- C8A (complement C8 alpha chain)
- SERPING1 (serpin family G member 1)
- C8B (complement C8 beta chain)
- CFI (complement factor I)
- C4BPA (complement component 4 binding protein alpha)
- PROS1 (protein S)
- C8G (complement C8 gamma chain)
- A2M (alpha-2-macroglobulin)
- C6 (complement C6)
- C3 (complement C3)
- CD55 (CD55 molecule (Cromer blood group))
- CR1 (complement C3b/C4b receptor 1 (Knops blood group))
- SERPINC1 (serpin family C member 1)
- C2 (complement C2)
- C5 (complement C5)
- VTN (vitronectin)

Gene list: regulation of protein activation cascade
Any process that modulates the frequency, rate or extent of protein activation cascade. (Gene Ontology, GO_2000257)
Link: http://amigo.geneontology.org/amigo/term/GO:2000257
